# MYBL2

Organism: Homo sapiens
Source: miEAA, miRTarBase mature

microRNAs (45):
hsa-miR-5001-5p hsa-miR-19b-3p hsa-miR-138-5p hsa-miR-4693-3p hsa-miR-4498 hsa-miR-4667-5p hsa-miR-939-5p hsa-miR-1343-5p hsa-miR-6785-5p hsa-miR-30e-5p hsa-miR-4728-5p hsa-miR-6779-5p hsa-miR-423-5p hsa-miR-30d-5p hsa-miR-6883-5p hsa-miR-7155-5p hsa-miR-6763-5p hsa-miR-4700-5p hsa-miR-30b-5p hsa-miR-3184-5p hsa-miR-3175 hsa-miR-149-3p hsa-miR-7106-3p hsa-miR-6813-5p hsa-miR-6761-5p
hsa-miR-3622a-3p hsa-miR-6825-5p hsa-miR-4456 hsa-miR-637 hsa-miR-505-3p hsa-miR-3622b-3p hsa-miR-298 hsa-miR-6858-5p hsa-miR-4763-3p hsa-miR-3150a-3p hsa-miR-4492 hsa-miR-30c-5p hsa-miR-92a-3p hsa-miR-6085 hsa-miR-4324 hsa-miR-30a-5p hsa-miR-185-3p hsa-miR-5007-5p hsa-miR-762 hsa-miR-8089
